Organism: Mus musculus
Source: Gene Ontology annotations
Aspect: biological process
Evidence codes: IDA direct assay; IEA electronic annotation; IMP mutant phenotype; ISO sequence orthology; ISS sequence or structural similarity

Genes annotated directly (11):
- Ctsl (cathepsin L): involved in, ISS
- Fosl2 (fos-like antigen 2): acts upstream of or within, IDA PMID:30233597
- Acsbg1 (acyl-CoA synthetase bubblegum family member 1): acts upstream of or within, IMP PMID:19167491
- Fkrp (fukutin related protein): acts upstream of or within, IMP PMID:27109613
- Pdcd7 (programmed cell death 7): involved in, IDA PMID:10037816
- Adam9 (ADAM metallopeptidase domain 9): involved in, IMP PMID:16311053
- Gpr83 (G protein-coupled receptor 83): acts upstream of or within, IDA PMID:1663214
- Fas (Fas cell surface death receptor): acts upstream of or within, IMP PMID:7602121; IMP PMID:8640868
- Bcl2 (B cell leukemia/lymphoma 2): acts upstream of or within, IDA PMID:8313913; IMP PMID:8372353 | involved in, IEA
- Hmgb1 (high mobility group box 1): acts upstream of or within, IMP PMID:10391216
- Abcc1 (ATP-binding cassette, sub-family C member 1): acts upstream of or within, IMP PMID:27535620

Genes annotated directly: involved in, IEA (29):
Abca3, Alad, Bmp6, Cartpt, Casp3, Ccl2, Ccnd1, Cps1, Cxcl2, Dusp1, Got1, Hmgcs2, Hnmt, Hsd11b2, Hspd1, Igfbp2, Mdk, Mstn, Nr3c1, Oxt, Pdx1, Ptgds, Ptpru, Rps6kb1, S100b,
Scgb1a1, Slco1b2, Ucn, Ucp3

Genes annotated directly: involved in, IEA; ISO (5):
Calcr, Ghrhr, Il10, Il1rn, Tnf

Genes annotated directly: involved in, ISO (5):
Pik3r1, Sult1a1, Aldh3a1, Rxra, Il6

Genes annotated directly: involved in, ISO; IEA (11):
- Agl (amylo-1,6-glucosidase, 4-alpha-glucanotransferase)
- Agxt (alanine-glyoxylate aminotransferase)
- Alpl (alkaline phosphatase, liver/bone/kidney)
- Areg (amphiregulin)
- Ass1 (argininosuccinate synthetase 1)
- Bche (butyrylcholinesterase)
- Cdo1 (cysteine dioxygenase 1, cytosolic)
- Cpn1 (carboxypeptidase N, polypeptide 1)
- Lcat (lecithin cholesterol acyltransferase)
- Map2k1 (mitogen-activated protein kinase kinase 1)
- Tat (tyrosine aminotransferase)

Further genes annotated to more specific terms (101):
- Aanat (arylalkylamine N-acetyltransferase)
- Agtr1a (angiotensin II receptor, type 1a)
- Agtr1b (angiotensin II receptor, type 1b)
- Agtr2 (angiotensin II receptor, type 2)
- Anxa1 (annexin A1)
- Aqp1 (aquaporin 1)
- Atp5f1a (ATP synthase F1 subunit alpha)
- Avpr1a (arginine vasopressin receptor 1A)
- Bmp4 (bone morphogenetic protein 4)
- Cad (carbamoyl-phosphate synthetase 2, aspartate transcarbamylase, and dihydroorotase)
- Calm1 (calmodulin 1)
- Calm2 (calmodulin 2)
- Calm3 (calmodulin 3)
- Casp9 (caspase 9)
- Cflar (CASP8 and FADD-like apoptosis regulator)
- Cldn1 (claudin 1)
- Comt (catechol-O-methyltransferase)
- Cpe (carboxypeptidase E)
- Crh (corticotropin releasing hormone)
- Ddit4 (DNA-damage-inducible transcript 4)
- Edn1 (endothelin 1)
- Eif4e (eukaryotic translation initiation factor 4E)
- Eif4ebp1 (eukaryotic translation initiation factor 4E binding protein 1)
- Ep300 (E1A binding protein p300)
- Ephx1 (epoxide hydrolase 1, microsomal)
- Epo (erythropoietin)
- Errfi1 (ERBB receptor feedback inhibitor 1)
- Etnppl (ethanolamine phosphate phospholyase)
- Fam107a (family with sequence similarity 107, member A)
- Fbxo32 (F-box protein 32)
- Fos (Fos proto-oncogene, AP-1 transcription factor subunit)
- Fosb (Fos B proto-oncogene, AP-1 transcription factor subunit)
- Foxo1 (forkhead box O1)
- Foxo3 (forkhead box O3)
- Gba1 (glucosylceramidase beta 1)
- Gdnf (glial cell line derived neurotrophic factor)
- Ghsr (growth hormone secretagogue receptor)
- Gkn2 (gastrokine 2)
- Glb1 (galactosidase, beta 1)
- Gsk3a (glycogen synthase kinase 3 alpha)
- Gsk3b (glycogen synthase kinase 3 beta)
- Gstp1 (glutathione S-transferase, pi 1)
- Hdac6 (histone deacetylase 6)
- Hnrnpu (heterogeneous nuclear ribonucleoprotein U)
- Htr7 (5-hydroxytryptamine (serotonin) receptor 7)
- Ifnb1 (interferon beta 1, fibroblast)
- Il17a (interleukin 17A)
- Isl1 (ISL1 transcription factor, LIM/homeodomain)
- Jak2 (Janus kinase 2)
- Klf9 (Kruppel-like transcription factor 9)
- Mettl21c (methyltransferase 21C, AARS1 lysine)
- Mir155 (microRNA 155)
- Mir21a (microRNA 21a)
- mt-Nd3 (NADH dehydrogenase 3, mitochondrial)
- Myod1 (myogenic differentiation 1)
- Nefl (neurofilament, light polypeptide)
- Neurod1 (neurogenic differentiation 1)
- Npas4 (neuronal PAS domain protein 4)
- Nr3c2 (nuclear receptor subfamily 3, group C, member 2)
- Ntrk3 (neurotrophic tyrosine kinase, receptor, type 3)
- Pappa (pregnancy-associated plasma protein A)
- Pck1 (phosphoenolpyruvate carboxykinase 1, cytosolic)
- Pck2 (phosphoenolpyruvate carboxykinase 2 (mitochondrial))
- Pcna (proliferating cell nuclear antigen)
- Pik3ca (phosphatidylinositol-4,5-bisphosphate 3-kinase catalytic subunit alpha)
- Por (cytochrome p450 oxidoreductase)
- Prkn (parkin RBR E3 ubiquitin protein ligase)
- Rest (RE1-silencing transcription factor)
- Rpl32 (ribosomal protein L32)
- Serpinf1 (serine (or cysteine) peptidase inhibitor, clade F, member 1)
- Slit2 (slit guidance ligand 2)
- Slit3 (slit guidance ligand 3)
- Smyd3 (SET and MYND domain containing 3)
- Sstr2 (somatostatin receptor 2)
- Sstr4 (somatostatin receptor 4)
- Sstr5 (somatostatin receptor 5)
- Star (steroidogenic acute regulatory protein)
- Stc1 (stanniocalcin 1)
- Tbx2 (T-box 2)
- Tbx21 (T-box 21)
- Tdo2 (tryptophan 2,3-dioxygenase)
- Tgfb1 (transforming growth factor, beta 1)
- Trh (thyrotropin releasing hormone)
- Trim63 (tripartite motif-containing 63)
- Ube2l3 (ubiquitin-conjugating enzyme E2L 3)
- Ucn3 (urocortin 3)
- Ucp2 (uncoupling protein 2 (mitochondrial, proton carrier))
- Ugt1a1 (UDP glucuronosyltransferase 1 family, polypeptide A1)
- Ugt1a2 (UDP glucuronosyltransferase 1 family, polypeptide A2)
- Ugt1a6a (UDP glucuronosyltransferase 1 family, polypeptide A6A)
- Ugt1a6b (UDP glucuronosyltransferase 1 family, polypeptide A6B)
- Ugt1a7c (UDP glucuronosyltransferase 1 family, polypeptide A7C)
- Ugt1a8 (UDP glucuronosyltransferase 1 family, polypeptide A8)
- Ugt1a9 (UDP glucuronosyltransferase 1 family, polypeptide A9)
- Usp8 (ubiquitin specific peptidase 8)
- Zfp36 (zinc finger protein 36)
- Zfp36l1 (zinc finger protein 36, C3H type-like 1)
- Zfp36l2 (zinc finger protein 36, C3H type-like 2)
- Zfp747 (zinc finger protein 747)
- Zfp747l1 (zinc finger protein 747 like 1)
- Zfp764 (zinc finger protein 764)

GO term: response to glucocorticoid
Any process that results in a change in state or activity of a cell or an organism (in terms of movement, secretion, enzyme production, gene expression, etc.) as a result of a glucocorticoid stimulus. Glucocorticoids are hormonal C21 corticosteroids synthesized from cholesterol with the ability to bind with the cortisol receptor and trigger similar effects. Glucocorticoids act primarily on carbohydrate and protein metabolism, and have anti-inflammatory effects.
Identifier: GO:0051384
Synonyms: response to glucocorticoid stimulus
Parent terms: is a response to corticosteroid
Child terms with annotated genes: response to corticosterone (24); response to cortisone (1); response to cortisol (8); cellular response to glucocorticoid stimulus (74); response to dexamethasone (54)
